Organism: Homo sapiens
Source: MSigDB 2026.2.Hs, GO biological process

Members (18):
- CHD7 (chromodomain helicase DNA binding protein 7)
- COL11A2 (collagen type XI alpha 2 chain)
- FOXE1 (forkhead box E1)
- LEF1 (lymphoid enhancer binding factor 1)
- LRRC32 (leucine rich repeat containing 32)
- SMAD2 (SMAD family member 2)
- SMAD4 (SMAD family member 4)
- SOX11 (SRY-box transcription factor 11)
- TBX1 (T-box transcription factor 1)
- TGFB2 (transforming growth factor beta 2)
- TGFB3 (transforming growth factor beta 3)
- TGFBR2 (transforming growth factor beta receptor 2)
- TGFBR3 (transforming growth factor beta receptor 3)
- WNT11 (Wnt family member 11)
- WNT3A (Wnt family member 3A)
- WNT5A (Wnt family member 5A)
- WNT7A (Wnt family member 7A)
- WNT8A (Wnt family member 8A)

Gene set: GOBP_SECONDARY_PALATE_DEVELOPMENT
secondary palate development
Exact source: GO:0062009
